# monocyte homeostasis (GO:0035702)

Organism: Homo sapiens
Source: miEAA, GO Annotations indirect mature

microRNAs (50):
hsa-miR-1236-3p, hsa-miR-1237-3p, hsa-miR-124-3p, hsa-miR-1248, hsa-miR-1289, hsa-miR-129-5p, hsa-miR-192-5p, hsa-miR-204-5p, hsa-miR-211-5p, hsa-miR-215-5p, hsa-miR-25-3p, hsa-miR-26b-5p, hsa-miR-30b-5p, hsa-miR-3159, hsa-miR-32-5p, hsa-miR-335-5p, hsa-miR-363-3p, hsa-miR-367-3p, hsa-miR-380-5p, hsa-miR-3940-3p, hsa-miR-4327, hsa-miR-4433b-3p, hsa-miR-452-3p, hsa-miR-4755-5p, hsa-miR-4778-3p,
hsa-miR-4793-3p, hsa-miR-5006-3p, hsa-miR-500a-3p, hsa-miR-508-5p, hsa-miR-5584-3p, hsa-miR-563, hsa-miR-5691, hsa-miR-576-3p, hsa-miR-6165, hsa-miR-623, hsa-miR-6512-3p, hsa-miR-6720-5p, hsa-miR-6805-3p, hsa-miR-6826-3p, hsa-miR-6832-3p, hsa-miR-6849-3p, hsa-miR-6868-3p, hsa-miR-6875-3p, hsa-miR-6885-3p, hsa-miR-766-3p, hsa-miR-767-5p, hsa-miR-7703, hsa-miR-877-3p, hsa-miR-92a-3p, hsa-miR-92b-3p
